Relations of Homo sapiens DCAF8 in curated interaction databases, through Pathway Commons

DCAF8 interacts with ACAD11 (IntAct/BioGRID) [PMID 28514442, 33961781]; ACTN1 (BioGRID) [PMID 22863883]; AMBRA1 (BioGRID) [PMID 30166453]; AMPD2 (IntAct/BioGRID) [PMID 28514442, 33961781]; ARHGAP27 (BioGRID) [PMID 26496610]; ARHGEF26 (IntAct/BioGRID) [PMID 28514442, 33961781]; BACH1 (BioGRID) [PMID 31257023]; BAG2 (BioGRID) [PMID 32703400]; BAP1 (BioGRID) [PMID 35446349]; BASP1 (BioGRID) [PMID 35831314]; BCAR1 (BioGRID) [PMID 33001583]; BCLAF1 (BioGRID) [PMID 35831314]; BRD1 (BioGRID) [PMID 31753913]; BRD2 (BioGRID) [PMID 35831314]; CALR (BioGRID) [PMID 35831314]; CAVIN2 (BioGRID) [PMID 35831314]; CC2D1A (BioGRID) [PMID 35831314]; CCND1 (BioGRID) [PMID 33854235]; CCNF (BioGRID) [PMID 36114006]; CCT2 (IntAct/BioGRID) [PMID 28514442, 33961781]; CCT3 (IntAct/BioGRID) [PMID 28514442, 33961781]; CCT4 (IntAct/BioGRID) [PMID 28514442, 33961781]; CCT5 (IntAct/BioGRID) [PMID 28514442]; CCT6A (BioGRID) [PMID 33961781]; CCT6B (IntAct/BioGRID) [PMID 28514442, 33961781].
DCAF8 interacts with CCT7 (IntAct/BioGRID) [PMID 28514442, 33961781]; CD9 (BioGRID) [PMID 35831314]; CDC25A (BioGRID) [PMID 27462461]; CLEC16A (BioGRID) [PMID 36538041]; COPS2 (BioGRID) [PMID 19295130]; COPS3 (BioGRID) [PMID 19295130]; COPS4 (BioGRID) [PMID 22863883]; COPS5 (IntAct/BioGRID) [PMID 21145461, 37689310]; COPS6 (IntAct/BioGRID) [PMID 19295130, 21145461]; COPS7A (BioGRID) [PMID 22863883]; CPA6 (BioGRID) [PMID 33961781]; CRYAA (BioGRID) [PMID 24453475]; CSN1S1 (BioGRID) [PMID 33961781]; CSNK2B (BioGRID) [PMID 35271311]; CUL4A (IntAct/BioGRID) [PMID 16949367, 19295130, 21145461, 28514442, 31155351, 31973889 and 5 more]; CUL4B (IntAct/BioGRID) [PMID 16949367, 21145461, 28514442, 31155351, 31973889, 33288900 and 1 more]; DCAF11 (BioGRID) [PMID 22863883]; DCAF16 (BioGRID) [PMID 35831314]; DCAF6 (BioGRID) [PMID 35831314]; DCAF7 (BioGRID) [PMID 35831314]; DCAF8L1 (IntAct/BioGRID) [PMID 28514442, 33961781]; DCD (BioGRID) [PMID 37689310]; DDA1 (BioGRID) [PMID 19295130, 31155351, 33961781]; DDB1 (IntAct/DIP/BioGRID) [PMID 16949367, 16964240, 19295130, 19966799, 24500646, 28514442 and 10 more]; DEPTOR (BioGRID) [PMID 35216969].
DCAF8 interacts with DMWD (IntAct) [PMID 32814053]; DNAJC1 (BioGRID) [PMID 33957083]; DNAJC15 (BioGRID) [PMID 33957083]; DNAJC28 (BioGRID) [PMID 33957083]; DNAJC9 (BioGRID) [PMID 33957083]; DNMT3A (BioGRID) [PMID 34429321]; DR1 (IntAct) [PMID 32814053]; DSP (BioGRID) [PMID 37689310]; EGLN3 (BioGRID) [PMID 26972000]; EPB41L2 (BioGRID) [PMID 22863883]; EPB41L5 (IntAct/BioGRID) [PMID 28514442, 33961781]; ESR2 (BioGRID) [PMID 29509190]; EZR (BioGRID) [PMID 35271311]; FARP1 (IntAct/BioGRID) [PMID 28514442, 33961781]; FASTKD2 (BioGRID) [PMID 33961781]; FBXW11 (BioGRID) [PMID 25515538]; FLNA (BioGRID) [PMID 37689310]; GGH (BioGRID) [PMID 26186194, 33961781]; GRK6 (IntAct/BioGRID) [PMID 32707033]; GRN (IntAct) [PMID 32814053]; GSK3A (IntAct/BioGRID) [PMID 30824926]; GSTK1 (IntAct/BioGRID) [PMID 28514442]; GTF2B (IntAct) [PMID 32814053]; GTF3C3 (IntAct) [PMID 32814053]; GTPBP3 (IntAct/BioGRID/HPRD) [PMID 16189514].
DCAF8 interacts with H1-2 (BioGRID) [PMID 37689310]; HELLS (BioGRID) [PMID 33288900]; HIF1A (BioGRID) [PMID 34611473]; HNF4A (BIND) [PMID 14988562]; HNRNPL (BioGRID) [PMID 28611215]; HSPB1 (IntAct) [PMID 32814053]; HTRA2 (IntAct) [PMID 32814053]; INAVA (IntAct/BioGRID) [PMID 28514442, 33961781]; JPH3 (IntAct) [PMID 32814053]; KIF1B (IntAct) [PMID 32814053]; KPNA1 (IntAct/BioGRID) [PMID 22500989]; KPNB1 (IntAct/BioGRID) [PMID 22500989]; LIPK (BioGRID) [PMID 33961781]; LYZL2 (BioGRID) [PMID 33961781]; MAP2K3 (IntAct/BioGRID) [PMID 31980649]; MAX (BIND) [PMID 12808131]; MDFI (IntAct/BioGRID/HPRD) [PMID 16189514, 19060904, 21516116, 25416956]; MDM2 (BioGRID) [PMID 24798327]; METTL8 (IntAct/BioGRID) [PMID 28514442, 33961781]; MLF2 (BioGRID) [PMID 32703400]; MYC (BIND/BioGRID) [PMID 12808131, 26496610]; MYO9B (BioGRID) [PMID 35271311]; NDUFAF7 (BioGRID) [PMID 33961781]; NEFL (IntAct) [PMID 32814053]; NEK4 (IntAct/BioGRID) [PMID 32707033].
DCAF8 interacts with NF2 (IntAct) [PMID 32814053]; NIFK (BioGRID) [PMID 35831314]; NOLC1 (BioGRID) [PMID 35831314]; P2RY6 (IntAct/BioGRID) [PMID 30833792]; PAK6 (IntAct/BioGRID) [PMID 32707033]; PARP14 (BioGRID) [PMID 33961781]; PCNA (BioGRID) [PMID 32703400]; PDE7A (IntAct/BioGRID) [PMID 28514442]; PEX1 (IntAct) [PMID 32814053]; PIK3R3 (IntAct/BioGRID) [PMID 25814554]; PLA2G2D (BioGRID) [PMID 33961781]; PNMA2 (BioGRID) [PMID 32703400]; PODN (BioGRID) [PMID 33961781]; PRKN (IntAct/BioGRID) [PMID 32814053, 35256949, 35509820]; PRMT1 (IntAct/BioGRID) [PMID 23455924]; PRMT5 (BioGRID) [PMID 22863883]; PRMT8 (IntAct/BioGRID) [PMID 23455924]; PRNP (BioGRID) [PMID 36543142]; PTK2 (IntAct/BioGRID) [PMID 32707033]; PTPN1 (BioGRID) [PMID 28675297]; PTPN21 (BioGRID) [PMID 27432908]; RAF1 (BioGRID) [PMID 16364241, 34017080]; RAN (IntAct/BioGRID) [PMID 22500989, 35271311]; RBM11 (IntAct) [PMID 35914814]; RBPMS (IntAct/BioGRID) [PMID 25416956].
DCAF8 interacts with RBX1 (BioGRID) [PMID 33288900]; REXO5 (IntAct/BioGRID) [PMID 28514442, 33961781]; RNF11 (IntAct) [PMID 32814053]; RNF113A (BioGRID) [PMID 35819319]; RPL31 (BioGRID) [PMID 35831314]; RPS15 (BioGRID) [PMID 35831314]; SEC61B (BioGRID/HPRD) [PMID 16964240, 35271311]; SFRP4 (BioGRID) [PMID 33961781]; SLC15A3 (IntAct/BioGRID) [PMID 30833792]; SLC3A2 (BioGRID) [PMID 35831314]; SMAD4 (BioGRID) [PMID 31932471]; SPAST (BioGRID) [PMID 35869491]; SPRED1 (IntAct) [PMID 32814053]; SQSTM1 (IntAct) [PMID 31391242]; STAM2 (BioGRID) [PMID 22863883]; STOX2 (BioGRID) [PMID 33961781]; SUV39H1 (IntAct/BioGRID) [PMID 23455924]; TAF1 (BIND) [PMID 12808131]; TARDBP (IntAct) [PMID 32814053]; TCP1 (IntAct/BioGRID) [PMID 28514442, 33961781]; TFB1M (IntAct/BioGRID) [PMID 28514442, 33961781]; THAP1 (IntAct/BioGRID) [PMID 25416956]; TIMM50 (BioGRID) [PMID 32703400]; TMCO3 (IntAct/BioGRID) [PMID 28514442, 33961781]; TNS2 (IntAct/BioGRID) [PMID 25814554].
DCAF8 interacts with TRIM54 (IntAct/BioGRID) [PMID 31391242]; TRIM63 (IntAct) [PMID 31391242]; TRIM67 (BioGRID) [PMID 36215168]; TSC1 (IntAct) [PMID 32814053]; TUBGCP3 (BioGRID) [PMID 23443559]; TWNK (BioGRID) [PMID 26496610]; UBE2M (BioGRID) [PMID 28581483]; UNC93B1 (IntAct/BioGRID) [PMID 30833792]; VHL (IntAct) [PMID 32814053]; WDR76 (BioGRID) [PMID 32703400, 33288900]; WDR77 (BioGRID) [PMID 22863883]; WFS1 (IntAct) [PMID 32814053]; XPO1 (IntAct/BioGRID) [PMID 22500989, 26673895]; ZNF460 (IntAct/BioGRID) [PMID 28514442]; ZNHIT2 (BioGRID) [PMID 28561026]; ZRANB1 (BioGRID) [PMID 33853758, 35944360].
DCAF8 is in a complex with CUL4A (IntAct) [PMID 14681455, 16949367, 19966799, 33288900, 34429321]; CUL4B (IntAct) [PMID 14681455, 16949367, 19966799, 33288900, 34429321]; DDB1 (IntAct) [PMID 14681455, 16949367, 19966799, 33288900, 34429321]; RBX1 (IntAct) [PMID 14681455, 16949367, 19966799, 33288900, 34429321].